# opioid receptor binding (GO:0031628)

Organism: Homo sapiens
Source: miEAA, GO Annotations indirect mature

microRNAs (6):
hsa-miR-548av-3p, hsa-miR-8075, hsa-miR-6882-3p, hsa-miR-93-3p, hsa-miR-6743-3p, hsa-miR-26b-5p
